GO term: phosphate ion binding
Species: Escherichia coli K-12
Database: Gene Ontology annotations
Description: Binding to a phosphate ion.
Identifier: GO:0042301
Parent terms: is a anion binding
Aspect: molecular function
Evidence codes: IDA direct assay; IEA electronic annotation; NAS non-traceable author statement

Genes annotated directly (3):
- pdxH (pyridoxine/pyridoxamine 5'-phosphate oxidase): enables, IDA PMID:15858270
- prs (ribose-phosphate diphosphokinase): enables, IDA PMID:10954724
- pstS (phosphate ABC transporter periplasmic binding protein): enables, IDA PMID:2215649; IEA

Complexes and other annotated entities (1):
- Phosphate ABC transporter complex: enables, NAS PMID:3881386
